Organism: Homo sapiens
Source: Harmonizome dataset CTD Gene-Chemical Interactions
Set type: chemical
Association: gene-chemical associations by manual literature curation
Measurement: association by literature curation

Genes (22):
GSTM1, IL12A, ACOX1, TP53, AHR, IL12B, SLC30A3, ACACA, IFNG, NR1H3, NR1H2, CAT, TNF, FASN, GSTP1, IL1B, CCND1, ERBB2, ACLY, VEGFA, VCAM1, CPT2

Gene set: Fatty Acids, Omega-3
Link: http://ctdbase.org/detail.go?type=chem&acc=D015525
